# RNA polymerase II transcription factor complex

Organism: Homo sapiens
Source: miEAA, miRPathDB GO Cellular component mature

microRNAs (22):
- hsa-miR-101-3p
- hsa-miR-138-5p
- hsa-miR-139-5p
- hsa-miR-141-3p
- hsa-miR-145-5p
- hsa-miR-155-5p
- hsa-miR-15a-5p
- hsa-miR-17-5p
- hsa-miR-181a-5p
- hsa-miR-18a-5p
- hsa-miR-193b-3p
- hsa-miR-199a-5p
- hsa-miR-199b-5p
- hsa-miR-200a-3p
- hsa-miR-200b-3p
- hsa-miR-203a-3p
- hsa-miR-205-5p
- hsa-miR-221-3p
- hsa-miR-30a-5p
- hsa-miR-548g-3p
- hsa-miR-615-3p
- hsa-miR-93-5p
